# ZNF792 (zinc finger protein 792)

Organism: Homo sapiens
Source: ChEA3 tissue library, retina
Content: genes co-expressed with the factor in samples of this tissue

Co-expressed genes (300):
ZNF491, ZNF253, ZNF507, ZNF790, ZNF227, ZNF607, ITSN1, ZNF136, GCNT1P1, NLK, ZNF30, ZNF433, HELZ, RHOT1, VEZF1, ZNF180, ZNF254, SLC12A6, LRRC37BP1, SUZ12, ZNF772, ZNF609, CEP95, TLK2, ZNF614,
LRRC37B, RPGR, ZNF624, ZNF260, TTC3, ATRX, ZNF737, KDM6A, PRPSAP2, DCUN1D3, ZNF776, PHF8, DYRK1A, ZNF234, CAMKK1, AFG3L1P, BPTF, ZNF155, CTC-523E23.9, SON, ZNF573, ZNF112, LRRC37A2, LSM14A, ZNF461,
RELCH, ZNF443, BNIP3P10, H3-3B, ARID4A, ZNF549, ZNF699, PIAS1, INTS2, ZNF586, MTNAP1, RNMT, ZFP14, ZNF841, GSE1, ZNF616, RBM39, TAF1, WDR44, CECR2, RGPD2, BRWD3, ZNF700, LRRC37A16P, CHD2,
TAOK1, MTMR3, RALGPS2, TBC1D24, HMGN1, NRIP1, ZNF529, ZNF24, BRWD1, ZNF134, ZNF382, CHD6, RBBP6, ZNF181, ARIH1, ANKRD33B, ZNF780B, SYNDIG1, NPEPPS, ZNF182, RP11-325K19.2, ZNF708, SYNRG, KLHL15, KMT2E,
RP11-1082I11.2, ZNF569, LHX4, EPB41L2, FBXL20, CCDC181, COIL, ZNF350, ZNF844, NF1, ZNF543, VPS36, CELF6, ZNF615, CDHR1, WDR73, ZNF763, PDC, KANSL1, SKA2, MAP3K13, ZNF83, ZNF420, ZNF781, SUZ12P1,
CERKL, PIK3R1, MPP4, TMX4, NHS, ZFP30, RTTN, ZNF663P, ZNF799, ZNF160, ZNF652, EEF2K, NPHS1, AFF2, PPM1D, ZNF613, ATXN3L, CADM1, RICTOR, ZNF334, RORA, THOC2, BSPH1, AF196972.4, KIZ,
ARID3B, ZNF606, CTDSPL2, CSNK1G1, NUFIP2, ZNF326, PCMTD2, NR2E3, LATS1, MYO9A, RFX7, ODAD4, ZNF791, KDM5B, SYTL4, GDPD1, ZNF559-ZNF177, MAOA, ZNF417, ARL6, ZNF550, CRKL, GPATCH8, CTC-559E9.13, RHOXF1,
GGNBP2, ZNF536, C1DP5, AMZ2P1, ZNF880, MLLT6, AKAP8, PSIP1, TAB3, NEUROD1, CH17-472G23.4, ZNF418, ATOSA, WNK3, GRAMD1B, ZNF146, PPIG, VDAC1P3, RP11-379K17.5, PHF21B, ZNF226, RHPN2, CLMN, MYT1, TKTL1,
NDRG3, ZNF404, GOSR1, ZNF567, SIN3A, ZNF287, ZNF875, SYNJ1, ZNF649, COX11, RP11-160C18.2, SRRD, RHBDL3, PPFIA2, ZNF264, EPS8, ZNF555, OFD1, GNGT2, RALGAPA2, EIF4ENIF1, AC090774.2, ZNF594, STXBP4, CH17-258A22.4,
CTC1, PURB, PCARE, ZNF671, GPR119, GATAD2B, ZNF587, BBS4, NCOR1, ZNF43, MREG, SMIM13, ZFP1, PPP1R3E, TM2D3, TARS3, RPL23P2, NOL4, POLR3F, DRC3, DNAAF9, RPRD1A, PHF12, TRIM9, ZNF302,
ZNF778, SVOP, HPS4, SRRM4, PCLO, ZNF625, PPM1E, SPOP, JAM2, HAPSTR1, GRK3, POLI, AF038458.4, CTD-2561J22.2, RNF111, RP11-382A20.3, TDRD9, RP11-540B6.3, SMAD4, PIPOX, KRABD2, TERF2IP, CTC-471F3.5, ANP32A, CBFA2T2,
ZNF627, ZNF540, PRDX3P1, RPL18P11, UBA3, SUGP2, EPB41, CLPX, TRAPPC8, SALL3, TCF20, NCSTNP1, ZNF93, VN1R9P, SEPTIN6, ZSCAN29, RALGAPB, MED13, RASGRF2, CCNG2, EPB41L5, WASF3, RABEP1, SETBP1, CYB5D1
